# autosomal dominant distal hereditary motor neuronopathy 13

Organism: Xenopus laevis
Source: Alliance of Genome Resources disease annotations
Evidence codes: IEA electronic annotation

An autosomal dominant distal hereditary motor neuronopathy that is characterized by distal muscle weakness and atrophy affecting both the upper and lower limbs, resulting in difficulty walking and poor fine hand motor skills and that has material basis in heterozygous mutation in the BSCL2 gene on chromosome 11q12.

Associated genes (2):
- bscl2.L (Berardinelli-Seip congenital lipodystrophy 2 (seipin) L homeolog): implicated via orthology, IEA based on BSCL2 (Hsa)
- bscl2.S (Berardinelli-Seip congenital lipodystrophy 2 (seipin) S homeolog): implicated via orthology, IEA based on BSCL2 (Hsa)

Identifier: DOID:0081401
Synonyms: DHMN5C; DHMN VC; distal hereditary motor neuronopathy, Harding type VC; Distal Hereditary Motor Neuronopathy Type 5C; distal hereditary motor neuronopathy type VC; distal hereditary motor neuropathy, Harding type VC
Parent terms: is a autosomal dominant distal hereditary motor neuronopathy
